# redox state: abnormal (doxycycline)

Organism: Saccharomyces cerevisiae S288C
Source: Saccharomyces Genome Database phenotype annotations

Genes whose perturbation gives this phenotype (13):
- CDC34 (SCF E2 ubiquitin-protein ligase catalytic subunit CDC34): conditional, large-scale survey, significantly more oxidized cytosol than the wild type, as measured using the roGFP probe PMID:22970195
- SPC98 (Spc98p): conditional, large-scale survey, significantly more oxidized cytosol than the wild type, as measured using the roGFP probe PMID:22970195
- GPI16 (GPI-anchor transamidase subunit GPI16): conditional, large-scale survey, significantly more oxidized cytosol than the wild type, as measured using the roGFP probe PMID:22970195
- SRP14 (RNA-binding signal recognition particle subunit SRP14): conditional, large-scale survey, significantly more oxidized cytosol than the wild type, as measured using the roGFP probe PMID:22970195
- STT4 (1-phosphatidylinositol 4-kinase STT4): conditional, large-scale survey, significantly more oxidized cytosol than the wild type, as measured using the roGFP probe PMID:22970195
- YOR146W: conditional, large-scale survey, significantly more oxidized cytosol than the wild type, as measured using the roGFP probe PMID:22970195
- TRR1 (thioredoxin-disulfide reductase TRR1): conditional, large-scale survey, significantly more oxidized cytosol than the wild type, as measured using the roGFP probe PMID:22970195
- NUP159 (FG-nucleoporin NUP159): conditional, large-scale survey, significantly more oxidized cytosol than the wild type, as measured using the roGFP probe PMID:22970195
- SEC53 (phosphomannomutase SEC53): conditional, large-scale survey, significantly more oxidized cytosol than the wild type, as measured using the roGFP probe PMID:22970195
- YPT1 (Rab family GTPase YPT1): conditional, large-scale survey, significantly more oxidized cytosol than the wild type, as measured using the roGFP probe PMID:22970195
- SAH1 (adenosylhomocysteinase): conditional, large-scale survey, significantly more oxidized cytosol than the wild type, as measured using the roGFP probe PMID:22970195
- NAB3 (Nab3p): conditional, large-scale survey, significantly more oxidized cytosol than the wild type, as measured using the roGFP probe PMID:22970195
- RIB5 (riboflavin synthase): conditional, large-scale survey, significantly more oxidized cytosol than the wild type, as measured using the roGFP probe PMID:22970195

Parent terms: is a redox state: abnormal
